Transcription factor: ZNF277 (zinc finger protein 277)
Species: Homo sapiens
Database: ChEA3 tissue library, all tissues
Content: genes co-expressed with the factor in samples of this tissue

Co-expressed genes (300):
CLEC9A, SEC63P2, RP11-160A9.3, KLK14, TAF9P3, RP11-155G14.1, C1orf54, CNOT7, EIF3E, RPL21P47, GLCCI1, PRKG2, DNASE1L3, PPP2R3C, RP11-65B7.2, CD164, SUGT1, RMI1, ST3GAL6, LUZP6, RP11-553K23.2, COMMD3, SLC60A2, TM2D1, NPM1P6,
RP11-572P18.1, GDAP2, ZFAND6, TPMT, ZNF124, AC007390.4, GTF2IRD2, PPIP5K2, CTD-2554C21.2, ARGFXP1, N4BP2L2, UCHL3, AKR1B10P1, INO80C, RP11-278C7.1, SYF2P2, CCDC90B, CCDC32, MMADHC, RAB11A, PUM2, ENY2, PSMC6, CPSF3, CTD-2015H6.2,
ETNK1, RPL21P75, POLR1D, ZNF560, RPS3A, PATE4, IER3IP1, CRIPT, RP11-568K15.1, GTF2E1, RP11-646I6.3, RPL21P104, LIN7C, UBA6, STMP1, PSMA3, PPP1CB, RP11-569A2.2, CCNB1IP1, CALM2P4, VPS29, RP11-453N18.1, CISD1, AC156455.2, ABC7-481722F1.1,
STAMBP, C3orf80, AC007394.3, RP11-744K17.3, TBL1XR1, GNG5, CFAP69, BCL10, RPL17-C18orf32, AMD1P2, IAH1, RPS4XP22, RP11-361M4.1, ATG3, RP11-177B4.1, RP11-452N17.1, WTAP, IFT88, STPG1, EIF4E, ULK4P1, POLR2K, N4BP2, AL138479.3, VTA1,
SKP1, DACT3, ELOC, HTN1, RPS3AP5, SLC24A4, RP11-551L14.4, TNFAIP8, RP11-619A10.1, COA5, BBIP1, DYNAP, EPM2AIP1, GPBP1, CBR4, RPS3AP49, TRAV8-1, RP11-612J15.3, RP11-455G16.1, SAR1A, SUCLG1, MRPL42, ZNF385C, PRDX3, RP11-24H1.1,
CYB5R4, CTBP2P6, RP11-20L24.1, LINC00680, STRN3, ZNF471, S1PR3, RARS1, TCEAL8, RSL24D1, BCAS2, GTF2H2C, GTF2B, NDUFAF4, PKD2L2, RO60, COMMD3-BMI1, RP11-568J23.1, ZNF91, RGPD5, GLB1L3, NUP54, CPLANE1, RPL9P3, SUB1,
RPL5P3, PKD1L2, C6orf62, INSL6, FOXO1, RPS3AP39, CTC-448F2.6, RP11-214J9.1, RPL21P103, CARD8, DDX25, AP5S1, HSF5, RCHY1, SRP19, EIF2A, TCF23, GCC2, ABC7-42418200C9.1, DTWD1, SUZ12P1, RP11-7D5.2, WDR31, ANKRD30BP2, CEP43,
CTC-281F24.3, DDHD1, SRP9, CLIC2, RP11-119H12.1, USP16, NDUFS4, ATRX, RPL5, ACOT11, ABRAXAS1, POTEH, MARCKS, CEP112, NPAP1, HOXA7, CARMIL1, RAP2C, NPM1P33, AP002962.1, RP11-153M7.3, GPR19, RP11-974F13.1, DPM1, PDE6A,
RP5-892G5.2, DCUN1D4, BAG4, ZNF43, MAGI2, ZNF567, OCM, ZNF774, ZNF843, MYCBPAP, ZNG1A, OLA1P3, CCDC169, ZNF518B, FAM228B, SERAC1, LCLAT1, SMAD2, RPL29P22, AEBP2, ZSWIM1, DNAJC24, TTC6, LDHAL6CP, LINC02898,
AC090945.1, RPL21P119, RPL7P4, ISCA1, ZNF442, SSB, ASB3, ACKR2, ZNF382, EFCAB12, GSG1, VEZT, EIF5A2, TATDN2P1, ZMYM2, PCDHGA1, KLF8, RP11-386I23.1, HTRA4, PPP2R2A, ARID2, RAB33B, HNRNPA1P65, RP11-484L7.2, PAFAH1B2,
OPRD1, ZNF85, DCUN1D1, SPATA1, LPO, TMEM126B, ZNF195, SSR1, CPVL, ZNF487, SGK3, RP11-254A17.1, LSM8, FAM204A, PDCD10, RP11-533K11.1, PCDHA10, RTCA, SLC1A6, AKR1B15, OSTC, RPL21P135, FNIP1, ZNF814, ALKBH3,
AP4S1, ZBTB6, ZNF548, HPRT1, ZNF674, EFCAB3, TMEM41B, POMP, CCSER1, CRIPTO3, PCDHGA6, RP11-118H4.1, ALG10B, ESCO1, CH507-236L23.2, CH507-338C24.2, LHFPL5, UBXN8, FANCL, KIAA0586, LSM12, MCTS1, POTEG, GSTO2, RPS3AP44
